Organism: Homo sapiens
Source: Harmonizome dataset Pathway Commons Protein-Protein Interactions
Set type: interacting protein
Association: protein-protein associations from low-throughput or high-throughput protein-protein interaction data
Measurement: association by data aggregation

Genes (14):
- USP11 (ubiquitin specific peptidase 11)
- VARS1 (valyl-tRNA synthetase 1)
- TP53 (tumor protein p53)
- CACYBP (calcyclin binding protein)
- LANCL2 (LanC like glutathione S-transferase 2)
- GPX4 (glutathione peroxidase 4)
- UBC (ubiquitin C)
- SET (SET nuclear proto-oncogene)
- OTUD5 (OTU deubiquitinase 5)
- GYS1 (glycogen synthase 1)
- GRB2 (growth factor receptor bound protein 2)
- FLNA (filamin A)
- CTPS2 (CTP synthase 2)
- PKLR (pyruvate kinase L/R)

Gene set: LONRF2
LON peptidase N-terminal domain and ring finger 2.  (NCBI Entrez Gene Database, 164832)
Link: http://www.ncbi.nlm.nih.gov/gene/164832
